# Leishmaniasis pathway

Organism: Rattus norvegicus
Source: Rat Genome Database Pathway Ontology annotations
Evidence codes: IEA electronic annotation

Leishmania is a protozoan parasite and a number of its species can infect mammals, including humans. While cutaneous leishmaniasis is the most common form, others such as visceral or mucosal have also been reported. The infection results in alterations in a number of host signaling pathways.

Genes annotated directly: IEA from KEGG (62):
- C3 (complement C3)
- Cyba (cytochrome b-245 alpha chain)
- Elk1 (ETS transcription factor ELK1)
- Fcgr1a (Fc gamma receptor 1A)
- Fcgr2a (Fc gamma receptor 2A)
- Fcgr3a (Fc gamma receptor 3A)
- Fos (Fos proto-oncogene, AP-1 transcription factor subunit)
- Ifng (interferon gamma)
- Ifngr1 (interferon gamma receptor 1)
- Ifngr2 (interferon gamma receptor 2)
- Il10 (interleukin 10)
- Il12a (interleukin 12A)
- Il12b (interleukin 12B)
- Il1a (interleukin 1 alpha)
- Il1b (interleukin 1 beta)
- Il4 (interleukin 4)
- Irak1 (interleukin-1 receptor-associated kinase 1)
- Irak4 (interleukin-1 receptor-associated kinase 4)
- Itga4 (integrin subunit alpha 4)
- Itgam (integrin subunit alpha M)
- Itgb1 (integrin subunit beta 1)
- Itgb2 (integrin subunit beta 2)
- Jak1 (Janus kinase 1)
- Jak2 (Janus kinase 2)
- Jun (Jun proto-oncogene, AP-1 transcription factor subunit)
- Map3k7 (mitogen activated protein kinase kinase kinase 7)
- Mapk1 (mitogen activated protein kinase 1)
- Mapk11 (mitogen-activated protein kinase 11)
- Mapk12 (mitogen-activated protein kinase 12)
- Mapk13 (mitogen activated protein kinase 13)
- Mapk14 (mitogen activated protein kinase 14)
- Mapk3 (mitogen activated protein kinase 3)
- Marcksl1 (MARCKS-like 1)
- Myd88 (MYD88, innate immune signal transduction adaptor)
- Ncf1 (neutrophil cytosolic factor 1)
- Ncf2 (neutrophil cytosolic factor 2)
- Ncf4 (neutrophil cytosolic factor 4)
- Nfkb1 (nuclear factor kappa B subunit 1)
- Nfkbia (NFKB inhibitor alpha)
- Nfkbib (NFKB inhibitor beta)
- Nos2 (nitric oxide synthase 2)
- Prkcb (protein kinase C, beta)
- Ptgs2 (prostaglandin-endoperoxide synthase 2)
- Ptpn6 (protein tyrosine phosphatase, non-receptor type 6)
- Rela (RELA proto-oncogene, NF-kB subunit)
- RT1-Ba (RT1 class II, locus Ba)
- RT1-Bb (RT1 class II, locus Bb)
- RT1-Da (RT1 class II, locus Da)
- RT1-Db1 (RT1 class II, locus Db1)
- RT1-DMa (RT1 class II, locus DMa)
- RT1-DMb (RT1 class II, locus DMb)
- RT1-DOa (RT1 class II, locus DOa)
- RT1-DOb (RT1 class II, locus DOb)
- RT1-Ha (RT1 class II, locus Ha)
- Stat1 (signal transducer and activator of transcription 1)
- Tgfb1 (transforming growth factor, beta 1)
- Tgfb2 (transforming growth factor, beta 2)
- Tgfb3 (transforming growth factor, beta 3)
- Tlr2 (toll-like receptor 2)
- Tlr4 (toll-like receptor 4)
- Tnf (tumor necrosis factor)
- Traf6 (TNF receptor associated factor 6)

Identifier: PW:0001047
Synonyms: Leishmania infection pathway
Parent terms: is a infectious disease pathway
